GO term: tRNA (m7G46) methyltransferase complex
Species: Bos taurus
Database: Gene Ontology annotations
Description: A protein complex involved in the catalysis of the formation of the modified nucleotide 7-methylguanine (at position 46 in certain tRNAs, such as tRNA(phe) and tRNA(met). In yeast, it is a heterotetramer of two subunits, Trm8 (catalytic) and Trm82 (WD repeat).
Identifier: GO:0106143
Synonyms: Trm8-Trm82 complex; tRNA (m7G46) methyltransferase; tRNA m7G methylation complex
Parent terms: is a tRNA methyltransferase complex
Aspect: cellular component
Evidence codes: IEA electronic annotation; ISS sequence or structural similarity

Genes annotated directly (2):
- METTL1 (methyltransferase 1, tRNA methylguanosine): part of, IEA; ISS
- WDR4 (WD repeat domain 4): part of, ISS
